Organism: Homo sapiens
Source: Harmonizome dataset DisGeNET Gene-Disease Associations
Set type: disease
Association: gene-disease associations curated from genetic association studies
Measurement: genetic association by data aggregation from genome-wide association and other genetic association studies

Genes (21):
VAMP7 SPIDR DMRT3 PAX6 ZFPM2 WWOX BMP15 FSHR NR5A1 PSMC3IP MAP3K1 NUP107 SOX9 DHH GATA4 DCAF17 WT1 SETBP1 MRPS22 SRY NR0B1

Gene set: Streak Ovary
A developmental disorder characterized by the progressive loss of primordial germ cells in the developing ovaries of an embryo, leading to hypoplastic ovaries composed of wavy connective tissue with occasional clumps of granulosa cells, and frequently mesonephric or hilar cells. (Human Phenotype Ontology, HP_0010464)
Link: https://www.disgenet.org/browser/0/1/0/C0266371
